microRNA set: somatodendritic compartment
Species: Mus musculus
Database: miEAA, miRPathDB GO Cellular component mature

microRNAs (3):
- mmu-miR-27a-5p
- mmu-miR-3080-3p
- mmu-miR-653-5p
